Set: GOMF_RNA_POLYMERASE_II_CTD_HEPTAPEPTIDE_REPEAT_MODIFYING_ACTIVITY
Species: Mus musculus
Database: MSigDB 2026.2.Mm, GO molecular function
Description: RNA polymerase II CTD heptapeptide repeat modifying activity
Exact source: GO:0140994

Members (20):
- Brd4 (bromodomain containing 4)
- Ccnk (cyclin K)
- Cdk1 (cyclin dependent kinase 1)
- Cdk11b (cyclin dependent kinase 11B)
- Cdk12 (cyclin dependent kinase 12)
- Cdk13 (cyclin dependent kinase 13)
- Cdk7 (cyclin dependent kinase 7)
- Cdk8 (cyclin dependent kinase 8)
- Cdk9 (cyclin dependent kinase 9)
- Ctdp1 (CTD phosphatase subunit 1)
- Ctdsp1 (CTD small phosphatase 1)
- Ctdsp2 (CTD small phosphatase 2)
- Ctdspl (CTD small phosphatase like)
- Ctdspl2 (CTD small phosphatase like 2)
- Dyrk1a (dual-specificity tyrosine phosphorylation regulated kinase 1a)
- Mapk1 (mitogen-activated protein kinase 1)
- Ppp1ca (protein phosphatase 1 catalytic subunit alpha)
- Ppp2ca (protein phosphatase 2 (formerly 2A), catalytic subunit, alpha isoform)
- Rpap2 (RNA polymerase II associated protein 2)
- Ssu72 (Ssu72 RNA polymerase II CTD phosphatase homolog (yeast))
